# GGAGAAG

Organism: Homo sapiens
Source: miEAA, miRBase Seed family mature

microRNAs (3):
hsa-miR-4516, hsa-miR-4434, hsa-miR-5703
